Organism: Rattus norvegicus
Source: Rat Genome Database disease ontology annotations
Evidence codes: ISO sequence orthology

Genes annotated directly (1):
- Slc25a10 (solute carrier family 25 member 10): ISO from OMIM; ISO from ClinVar PMID:25741868

Disease: mitochondrial DNA depletion syndrome 19
A mitochondrial DNA depletion syndrome that has material basis in compound heterozygous mutation in the SLC25A10 gene on chromosome 17q25.3.
Identifier: DOID:0070450
Synonyms: MTDPS19; SLC25A10-RELATED CONDITION
Parent terms: is a autosomal recessive disease; is a mitochondrial DNA depletion syndrome
